GHDC (Homo sapiens): relations recorded in MSigDB transcription factor motif sets

GHDC has its expression controlled by GTF2A1; GTF2A2; IL10; MEIS1; MYOD1; SP3; TCF3; TGIF1; ZEB1.